Organism: Mus musculus
Source: miEAA, NPInter precursor

microRNAs (1):
mmu-mir-150

microRNA set: NONMMUG016078
